Organism: Mus musculus
Source: miEAA, miRPathDB GO Biological process mature

microRNAs (1):
mmu-miR-2861

microRNA set: regulation of cellular component movement
